Regulator: HOXA13 (homeobox A13)
Species: Homo sapiens
Database: RegNetwork

Targets (6):
- MEIS1 (Meis homeobox 1)
- MEIS2 (Meis homeobox 2)
- MEIS3 (Meis homeobox 3)
- SMAD1 (SMAD family member 1)
- SMAD2 (SMAD family member 2)
- SMAD5 (SMAD family member 5)
